Organism: Mus musculus
Source: miEAA, miRTarBase mature

microRNAs (1):
- mmu-miR-9-5p

microRNA set: Vipr1
